Organism: Homo sapiens
Source: Harmonizome dataset DrugBank Drug Targets
Set type: drug
Association: protein-drug associations by manual literature curation
Measurement: association by literature curation

Genes (2):
- SLC6A2 (solute carrier family 6 member 2)
- SLC6A4 (solute carrier family 6 member 4)

Gene list: Amineptine
A carbocyclic fatty acid that is 5-aminoheptanoic acid in which one of the hydrogens attached to the nitrogen is replaced by a 10,11-dihydro-5H-dibenzo[a,d][7]annulen-5-yl group. A tricyclic antidepressant, it was never approved in the US and was withdrawn from the French market in 1999 due to concerns over abuse, dependence and severe acne. (Chemical Entities of Biological Interest Ontology, CHEBI_32499)
Link: http://www.drugbank.ca/drugs/DB04836
